# ANG1005

Organism: Homo sapiens
Source: Probes & Drugs

Targets (16):
- TUBB4A (tubulin beta 4A class IVa): inhibitor; drug target
- TUBA1A (tubulin alpha 1a): inhibitor; drug target
- TUBB4B (tubulin beta 4B class IVb): inhibitor; drug target
- TUBA1C (tubulin alpha 1c): inhibitor; drug target
- TUBB6 (tubulin beta 6 class V): inhibitor; drug target
- LRP1 (LDL receptor related protein 1): binding agent; drug target
- TUBB3 (tubulin beta 3 class III): inhibitor; drug target
- TUBB2A (tubulin beta 2A class IIa): inhibitor; drug target
- TUBA1B (tubulin alpha 1b): inhibitor; drug target
- TUBA3C (tubulin alpha 3c): inhibitor; drug target
- TUBB2B (tubulin beta 2B class IIb): inhibitor; drug target
- TUBB (tubulin beta class I): inhibitor; drug target
- TUBB8 (tubulin beta 8 class VIII): inhibitor; drug target
- TUBB1 (tubulin beta 1 class VI): inhibitor; drug target
- TUBA3E (tubulin alpha 3e): inhibitor; drug target
- TUBA4A (tubulin alpha 4a): inhibitor; drug target
